# resistance to hydrogen peroxide (part 2 of 2)

Organism: Schizosaccharomyces pombe
Source: PomBase single-locus phenotype annotations

An increased chemical resistance phenotype observed in the vegetative growth phase of the life cycle in which cells grow in the presence of a higher concentration of hydrogen peroxide than normal.

Genes whose perturbation gives this phenotype, continued:
- cdc73 (Cdc73 family RNA polymerase II accessory factor): cdc73delta (deletion, cell growth assay) PMID:37787768
- SPOM_SPCC550.08 (N-acetyltransferase): SPCC550.08delta (deletion, cell growth assay) PMID:37787768
- pth2: pth2delta (deletion, cell growth assay) PMID:37787768
- top1: top1-Y773F (amino_acid_mutation, Not assayed or wild type, cell growth assay) PMID:37956308; top1delta (deletion, cell growth assay) PMID:37956308
- ham1 (nucleoside triphosphatase Ham1): ham1delta (deletion, cell growth assay) PMID:37787768
- rpl3202: rpl3202delta (deletion, cell viability assay) PMID:34984977
- SPOM_SPBC354.04: SPBC354.04delta (deletion, cell growth assay) PMID:37787768
- tps1: tps1delta (deletion, cell growth assay) PMID:37787768
- gnr1 (heterotrimeric G protein beta subunit Gnr1): gnr1delta (deletion, cell growth assay) PMID:37787768
- pcf2: pcf2delta (deletion, cell growth assay) PMID:37787768
- SPOM_SPBC1604.12: SPBC1604.12delta (deletion, cell growth assay) PMID:37787768
- mug24: mug24delta (deletion, cell growth assay) PMID:19672306
- SPOM_SPAC26A3.11: SPAC26A3.11delta (deletion, cell growth assay) PMID:37787768
- rpa12: rpa12delta (deletion, cell growth assay) PMID:37787768
- dis2: dis2delta (deletion, cell growth assay) PMID:37787768
- SPOM_SPBCPT2R1.02 (uncharacterized protein): SPBCPT2R1.02delta (deletion, cell growth assay) PMID:37787768
- SPOM_SPCC24B10.02C: SPCC24B10.02cdelta (deletion, cell growth assay) PMID:37787768
- gyp51: gyp51delta (deletion, cell growth assay) PMID:37787768
- nic1: nic1delta (deletion, cell growth assay) PMID:37787768
- SPOM_SPAC3C7.13C: SPAC3C7.13cdelta (deletion, cell growth assay) PMID:37787768
- rsv2 (DNA-binding transcription factor Rsv2): rsv2delta (deletion, cell viability assay) PMID:34984977
- SPOM_SPAC27E2.03C: ola1delta (deletion, cell viability assay) PMID:34984977
- pfl8: pfl8delta (deletion, cell growth assay) PMID:37787768
- ppr1 (PPR repeat-containing protein Ppr1): ppr1delta (deletion, cell growth assay) PMID:37787768
- SPOM_SPCC613.01: SPCC613.01delta (deletion, cell growth assay) PMID:19672306; SPCC613.01delta (deletion, cell growth assay) PMID:37787768
- mdl1: mdl1delta (deletion, cell growth assay) PMID:37787768
- snd1: snd1delta (deletion, cell growth assay) PMID:37787768
- sea4: sea4delta (deletion, cell growth assay) PMID:37787768
- tvp15: tvp15delta (deletion, cell growth assay) PMID:37787768
- pmp1: pmp1delta (deletion, cell growth assay) PMID:19672306
- bot1: bot1delta (deletion, cell viability assay) PMID:34984977
- car2: car2delta (deletion, cell growth assay) PMID:34984977
- cbm1: cbm1delta (deletion, cell growth assay) PMID:37787768
- shd1: shd1delta (deletion, cell viability assay) PMID:34984977; shd1delta (deletion, cell growth assay) PMID:24463365
- rpn10: rpn10delta (deletion, cell growth assay) PMID:37787768
- int6: int6delta (deletion, cell viability assay) PMID:34984977
- myo52: myo52delta (deletion, cell growth assay) PMID:37787768
- erd2: erd2delta (deletion, cell growth assay) PMID:19672306
- tsr401: tsr401delta (deletion, cell growth assay) PMID:37787768
- mok14: mok14delta (deletion, cell growth assay) PMID:37787768
- nto1: nto1delta (deletion, cell growth assay) PMID:37787768
- mpg2: mpg2delta (deletion, cell growth assay) PMID:37787768
- SPOM_SPAC12B10.01C: hul6delta (deletion, cell growth assay) PMID:37787768
- pdi4: pdi4delta (deletion, cell growth assay) PMID:37787768
- got1: got1delta (deletion, cell growth assay) PMID:19672306
- osh41: osh41delta (deletion, cell growth assay) PMID:37787768
- aut12: mon1delta (deletion, cell viability assay) PMID:34984977
- pof3: pof3delta (deletion, cell growth assay) PMID:19672306
- rps002: rps002delta (deletion, cell growth assay) PMID:37787768
- lsb5: lsb5delta (deletion, cell growth assay) PMID:37787768
- ubp16: ubp16delta (deletion, cell growth assay) PMID:37787768
- SPOM_SPAC11D3.06: SPAC11D3.06delta (deletion, cell growth assay) PMID:37787768
- SPOM_SPBC1778.03C: SPBC1778.03cdelta (deletion, cell growth assay) PMID:19672306
- cyt2: cyt2delta (deletion, cell growth assay) PMID:37787768
- fft3: fft3delta (deletion, cell growth assay) PMID:19672306
- sus1 (SAGA complex deubiquitinating submodule subunit, TREX complex subunit Sus1): sus1delta (deletion, cell growth assay) PMID:37787768
- SPOM_SPBC115.03: SPBC115.03delta (deletion, cell growth assay) PMID:37787768
- snt2: snt2delta (deletion, cell growth assay) PMID:37787768
- spc2: spc2delta (deletion, cell growth assay) PMID:37787768
- mcl1: mcl1delta (deletion, cell growth assay) PMID:37787768
- spf1: spf1delta (deletion, cell growth assay) PMID:37787768
- rho2: rho2delta (deletion, cell growth assay) PMID:19672306
- crs1: crs1delta (deletion, cell growth assay) PMID:37787768
- php2: php2delta (deletion, cell growth assay) PMID:23832353
- SPOM_SPAC977.05C: SPAC977.05cdelta (deletion, cell growth assay) PMID:37787768
- gpd2: gpd2delta (deletion, cell viability assay) PMID:34984977
- ryh1 (Rab family GTPase Ryh1): ryh1delta (deletion, cell growth assay) PMID:19672306
- ssp2: ssp2delta (deletion, cell growth assay) PMID:37787768
- SPOM_SPAC3F10.16C: SPAC3F10.16cdelta (deletion, cell growth assay) PMID:37787768
- fpb26: fbp26delta (deletion, cell growth assay) PMID:37787768
- pph3: pph3delta (deletion, cell growth assay) PMID:37787768
- dus4: dus4delta (deletion, cell growth assay) PMID:37787768
- nxt3: nxt3delta (deletion, cell growth assay) PMID:37787768
- elp6: elp6delta (deletion, cell viability assay) PMID:34984977
- nup132: nup132delta (deletion, cell growth assay) PMID:37787768
- mag2: mag2delta (deletion, cell growth assay) PMID:37787768
- SPOM_SPAC11D3.17: SPAC11D3.17delta (deletion, cell growth assay) PMID:37787768
- isp7: isp7delta (deletion, cell growth assay) PMID:37787768
- atf1: atf1-10D/E (amino_acid_mutation, Not assayed or wild type, cell growth assay) PMID:33225241; atf1delta (deletion, cell growth assay) PMID:37787768
- elp3: elp3delta (deletion, cell viability assay) PMID:34984977
- dcw1 (mannan endo-1,6-alpha-mannosidase): dcw1delta (deletion, cell growth assay) PMID:37787768
- mnl1: mnl1delta (deletion, cell growth assay) PMID:37787768
- sti1: sti1delta (deletion, cell growth assay) PMID:37787768
- rpl901: rpl901delta (deletion, cell growth assay) PMID:37787768
- acb1: acb1delta (deletion, cell growth assay) PMID:37787768
- ysp2: ysp2delta (deletion, cell growth assay) PMID:37787768
- SPOM_SPNCRNA.942: SPNCRNA.942delta (deletion, cell growth assay) PMID:34984977
- ask1: ask1delta (deletion, cell growth assay) PMID:19672306
- atp4: atp4delta (deletion, cell growth assay) PMID:37787768
- gyp1: gyp1delta (deletion, cell growth assay) PMID:37787768
- hpz2: hpz2delta (deletion, cell growth assay) PMID:37787768
- SPOM_SPBC12C2.01C (uncharacterized protein): SPBC12C2.01cdelta (deletion, cell growth assay) PMID:37787768
- ssb3: ssb3delta (deletion, cell growth assay) PMID:19672306
- tpp1: tpp1delta (deletion, cell viability assay) PMID:34984977; tpp1delta (deletion, cell growth assay) PMID:19672306
- ltv1: ltv1delta (deletion, cell growth assay) PMID:37787768
- SPOM_SPCC1442.11C (uncharacterized protein): SPCC1442.11cdelta (deletion, cell growth assay) PMID:37787768
- SPOM_SPBC2A9.03: SPBC2A9.03delta (deletion, cell growth assay) PMID:37787768
- hip4: hip4delta (deletion, cell growth assay) PMID:37787768
- cyc3: cyc3delta (deletion, cell growth assay) PMID:37787768
- php5: php5delta (deletion, cell viability assay) PMID:34984977
- SPOM_SPNCRNA.993: SPNCRNA.993delta (deletion, cell growth assay) PMID:34984977
- thi1: thi1delta (deletion, cell growth assay) PMID:37787768
- hrp1: hrp1delta (deletion, cell growth assay) PMID:37956308
- atg2: atg2delta (deletion, cell viability assay) PMID:34984977
- SPOM_SPBPB2B2.14C: SPBPB2B2.14cdelta (deletion, cell growth assay) PMID:37787768
- dak1: dak1delta (deletion, cell growth assay) PMID:37787768
- rpl3702: rpl3702delta (deletion, cell growth assay) PMID:37787768
- SPOM_SPCC61.05: SPCC61.05delta (deletion, cell growth assay) PMID:37787768
- gpd1: gpd1delta (deletion, cell viability assay) PMID:34984977
- SPOM_SPAC27D7.11C: SPAC27D7.11cdelta (deletion, cell growth assay) PMID:37787768
- SPOM_SPBPB10D8.07C: ssu4delta (deletion, cell growth assay) PMID:37787768
- hrk1: hrk1delta (deletion, cell growth assay) PMID:37787768
- ubr11: ubr11delta (deletion, cell growth assay) PMID:37787768
- tfs1: tfs1delta (deletion, cell growth assay) PMID:37787768
- hfl1: hfl1delta (deletion, cell growth assay) PMID:37787768
- ppr4: ppr4delta (deletion, cell growth assay) PMID:29878109
- rpp201: rpp201delta (deletion, cell growth assay) PMID:37787768
- ncRNA.1343: ncRNA-1343delta (deletion, cell viability assay) PMID:34984977
- swc5: swc5delta (deletion, cell growth assay) PMID:37787768
- SPOM_SPCC794.04C (transporter): SPCC794.04cdelta (deletion, cell growth assay) PMID:37787768
- wdr44 (WD repeat-containing protein): wdr44delta (deletion, cell viability assay) PMID:34984977
- SPOM_SPAC5D6.04: SPAC5D6.04delta (deletion, cell growth assay) PMID:37787768
- erm1: erm1delta (deletion, cell viability assay) PMID:34984977; erm1delta (deletion, cell growth assay) PMID:37787768
- dbl2: dbl2delta (deletion, cell viability assay) PMID:34984977; dbl2delta (deletion, cell growth assay) PMID:37787768
- tlc4: tlc4delta (deletion, cell growth assay) PMID:37787768
- sbh1: sbh1delta (deletion, cell growth assay) PMID:37787768
- SPNCRNA.5040: SPNCRNA.5040delta (deletion, cell growth assay) PMID:34984977
- klp3: klp3delta (deletion, cell growth assay) PMID:37787768
- hsp3105: hsp3105delta (deletion, cell growth assay) PMID:37787768
- vps36: vps36delta (deletion, cell growth assay) PMID:19672306
- pic1: pic1delta (deletion, cell growth assay) PMID:19672306
- cgs2: cgs2delta (deletion, cell growth assay) PMID:37787768
- shy1: shy1delta (deletion, cell growth assay) PMID:37787768
- SPOM_SPBPB8B6.05C: SPBPB8B6.05cdelta (deletion, cell growth assay) PMID:37787768
- pab2: pab2delta (deletion, cell growth assay) PMID:37787768
- apq12: apq12delta (deletion, cell growth assay) PMID:19672306
- did4: did4delta (deletion, cell growth assay) PMID:19672306
- atg8 (autophagy-associated protein Atg8): atg8delta (deletion, cell growth assay) PMID:37787768
- mug153: mug153delta (deletion, cell growth assay) PMID:37787768
- pef1: pef1delta (deletion, cell viability assay) PMID:34984977
- knh2: knh2delta (deletion, cell growth assay) PMID:37787768
- cds1: cds1delta (deletion, cell growth assay) PMID:12181326
- gef3: gef3delta (deletion, cell growth assay) PMID:37787768
- sib2: sib2delta (deletion, cell growth assay) PMID:19672306
- SPOM_SPAC23C11.06C: SPAC23C11.06cdelta (deletion, cell growth assay) PMID:37787768
- vps45: vps45delta (deletion, cell growth assay) PMID:37787768
- rap1: rap1delta (deletion, cell growth assay) PMID:37787768
- SPOM_SPCC18.10: SPCC18.10delta (deletion, cell growth assay) PMID:37787768
- ecl2: ecl2+ (wild_type, Overexpression, cell growth assay) PMID:22212525; ecl2+ (wild_type, Overexpression, cell growth assay) PMID:19352039
- gmh3 (alpha-1,2-galactosyltransferase Gmh3): gmh3delta (deletion, cell growth assay) PMID:37787768
- SPOM_SPBC19G7.18C: mrx17delta (deletion, cell growth assay) PMID:37787768
- rad13: rad13delta (deletion, cell growth assay) PMID:12181326
- rbd2 (rhomboid protease Rbd2): rbd2delta (deletion, cell growth assay) PMID:37787768
- fsh2 (serine hydrolase-like protein): fsh2delta (deletion, cell growth assay) PMID:37787768
- dsc2: dsc2delta (deletion, cell growth assay) PMID:37787768
- nop52: nop52delta (deletion, cell growth assay) PMID:37787768
- tae1: tae1delta (deletion, cell growth assay) PMID:37787768
- ade4: ade4delta (deletion, cell growth assay) PMID:37787768
- ase1: ase1delta (deletion, cell growth assay) PMID:37787768
- byr3: byr3delta (deletion, cell growth assay) PMID:37787768
- mis20: mis20delta (deletion, cell growth assay) PMID:37787768
- SPOM_SPBC16C6.01C: SPBC16C6.01cdelta (deletion, cell growth assay) PMID:37787768
- erg5: erg5delta (deletion, cell growth assay) PMID:19672306; erg5delta (deletion, cell growth assay) PMID:37787768
- cbp8: cbp8delta (deletion, cell growth assay) PMID:37787768
- plc1: plc1delta (deletion, cell growth assay) PMID:37787768
- SPOM_SPBC21C3.14C: SPBC21C3.14cdelta (deletion, cell growth assay) PMID:34984977
- rhp41: rhp41delta (deletion, cell growth assay) PMID:37787768
- gem1: gem1delta (deletion, cell growth assay) PMID:37787768
- mit1: mit1delta (deletion, cell growth assay) PMID:37787768
- par1: par1delta (deletion, cell viability assay) PMID:34984977
- ctt1: ctt1+ (wild_type, Overexpression, cell growth assay) PMID:24521463; ctt1+ (wild_type, Overexpression, cell growth assay) PMID:22212525; ctt1+ (wild_type, Overexpression, cell growth assay) PMID:10380645; 1 more
- phb2: phb2delta (deletion, cell growth assay) PMID:30181366; phb2+ (wild_type, Overexpression, cell growth assay) PMID:30181366
- atg1: atg1delta (deletion, cell growth assay) PMID:37787768
- dri1: dri1delta (deletion, cell viability assay) PMID:34984977
- rgf2: rgf2delta (deletion, cell growth assay) PMID:37787768
- SPOM_SPAC1F7.11C: SPAC1F7.11cdelta (deletion, cell growth assay) PMID:37787768
- pho2: pho2delta (deletion, cell growth assay) PMID:19672306
- ath1: ath1delta (deletion, cell growth assay) PMID:19672306
- rfp1: rfp1delta (deletion, cell growth assay) PMID:37787768
- mde10: mde10delta (deletion, cell growth assay) PMID:37787768
- mfs2: mfs2delta (deletion, cell growth assay) PMID:37787768
- utp16: utp16delta (deletion, cell growth assay) PMID:37787768
- SPOM_SPAC11D3.04C: SPAC11D3.04cdelta (deletion, cell growth assay) PMID:37787768
- trx2: trx2delta (deletion, cell growth assay) PMID:19672306
- pma1: pma1-L18 (amino_acid_mutation, Not assayed or wild type, cell growth assay) PMID:20829365
- scp1: scp1delta (deletion, cell growth assay) PMID:37787768
- scs2: scs2delta (deletion, cell growth assay) PMID:37787768
- SPOM_SPAC4G8.04: SPAC4G8.04delta (deletion, cell growth assay) PMID:37787768
- apl1: apl1delta (deletion, cell growth assay) PMID:34984977
- SPOM_SPNCRNA.377 (ncRNA): SPNCRNA.377+ (wild_type, Overexpression, cell growth assay) PMID:34984977
- ssu72: ssu72delta (deletion, cell growth assay) PMID:19672306
- are2: are2delta (deletion, cell growth assay) PMID:37787768
- prz1: prz1delta (deletion, cell growth assay) PMID:19672306; prz1delta (deletion, cell growth assay) PMID:37787768
- say1: say1delta (deletion, cell growth assay) PMID:37787768
- fra3: fra3delta (deletion, cell growth assay) PMID:37787768
- rps802: rps802delta (deletion, cell growth assay) PMID:37787768
- meu10 (GPI-anchored protein Meu10): meu10delta (deletion, cell growth assay) PMID:37787768
- SPNCRNA.5041: SPNCRNA.5041delta (deletion, cell growth assay) PMID:34984977
- trm13: trm13delta (deletion, cell growth assay) PMID:37787768
- SPOM_SPCC594.04C: SPCC594.04cdelta (deletion, cell growth assay) PMID:19672306
- vps32: vps32delta (deletion, cell growth assay) PMID:19672306
- pka1: pka1delta (deletion, cell viability assay) PMID:34984977
- cwf29: cwf29delta (deletion, cell growth assay) PMID:37787768
- SPNCRNA.5916: SPNCRNA.5916delta (deletion, cell growth assay) PMID:34984977
- ski2 (Ski complex RNA helicase Ski2): ski2delta (deletion, cell growth assay) PMID:37787768
- ecl1: ecl1+ (wild_type, Overexpression, cell growth assay) PMID:22212525; ecl1+ (wild_type, Overexpression, cell growth assay) PMID:18422613; ecl1+ (wild_type, Overexpression, cell growth assay) PMID:19352039
- spf31: spf31delta (deletion, cell growth assay) PMID:37787768
- psy2: psy2delta (deletion, cell growth assay) PMID:37787768
- emc3: emc3delta (deletion, cell growth assay) PMID:37787768
- rlc1: rlc1delta (deletion, cell growth assay) PMID:37787768
- usp102: usp102delta (deletion, cell growth assay) PMID:37787768
- sds23: sds23delta (deletion, cell growth assay) PMID:37787768
- mus7: mus7delta (deletion, cell growth assay) PMID:37787768
- SPOM_SPAC11D3.09 (agmatinase): agm1delta (deletion, cell growth assay) PMID:37787768
- coa4: coa4delta (deletion, cell growth assay) PMID:37787768
- mga2: mga2delta (deletion, cell growth assay) PMID:37787768
- tif310: tif310delta (deletion, cell viability assay) PMID:34984977
- wdr7: wdr7delta (deletion, cell viability assay) PMID:34984977
- man1: man1delta (deletion, cell growth assay) PMID:37787768
- sft1: sft1delta (deletion, cell growth assay) PMID:19672306
- fyv4: fyv4delta (deletion, cell growth assay) PMID:37787768
- SPOM_SPAC1071.09C: djc9delta (deletion, cell growth assay) PMID:37787768
- sdu1: mug67+ (wild_type, Overexpression, cell growth assay) PMID:24313451
- ssa2: ssa2delta (deletion, cell growth assay) PMID:33225241; ssa2delta (deletion, Substance quantification) PMID:33225241
- mxr2: mxr2+ (wild_type, Overexpression, cell growth assay) PMID:23456650
- SPOM_SPBC16H5.12C: SPBC16H5.12cdelta (deletion, cell growth assay) PMID:37787768
- pol4: pol4delta (deletion, cell growth assay) PMID:37787768
- zng1: zng1delta (deletion, cell growth assay) PMID:34984977
- SPOM_SPCC1020.13C: SPCC1020.13cdelta (deletion, cell growth assay) PMID:37787768
- SPOM_SPBP4H10.19C (calreticulin/calnexin-like protein): cnx2delta (deletion, cell growth assay) PMID:37787768
- dus3: dus3delta (deletion, cell growth assay) PMID:37787768
- fmd2: fmd2delta (deletion, cell growth assay) PMID:37787768
- SPOM_SPNCRNA.781: SPNCRNA.781+ (wild_type, Overexpression, cell growth assay) PMID:34984977
- pvg5: pvg5delta (deletion, cell growth assay) PMID:37787768
- rga10: rga10delta (deletion, cell growth assay) PMID:37787768
- iec1: iec1delta (deletion, cell growth assay) PMID:19672306
- mfm3 (M-factor precursor Mfm3): mfm3delta (deletion, cell growth assay) PMID:37787768
- rga8: rga8delta (deletion, cell growth assay) PMID:37787768
- pyp1: pyp1delta (deletion, cell growth assay) PMID:19672306; pyp1delta (deletion, cell growth assay) PMID:37787768; pyp1delta (deletion, cell growth assay) PMID:33225241
- SPOM_SPBC56F2.05C: SPBC56F2.05cdelta (deletion, cell growth assay) PMID:37787768
- kex1: kex1delta (deletion, cell growth assay) PMID:37787768
- tht2: tht2delta (deletion, cell growth assay) PMID:37787768
- SPOM_SPCC18.17C: hsm3delta (deletion, cell growth assay) PMID:37787768
- gdh1: gdh1delta (deletion, cell growth assay) PMID:37787768
- sgf73: sgf73delta (deletion, cell growth assay) PMID:37787768
- pin1: pin1-W33A (amino_acid_mutation, Overexpression, cell growth assay) PMID:33410907
- atg1801: atg1801delta (deletion, cell growth assay) PMID:37787768
- kgd1 (alpha-ketoglutarate dehydrogenase): kgd1delta (deletion, cell viability assay) PMID:34984977
- prl12: prl12+ (wild_type, Overexpression, cell growth assay) PMID:34984977
- mrc1: mrc1delta (deletion, cell growth assay) PMID:34984977; mrc1delta (deletion, cell viability assay) PMID:34984977
- adn3: adn3delta (deletion, cell growth assay) PMID:37787768
- cys2: cys2delta (deletion, cell growth assay) PMID:37787768
- hsp3101: hsp3101delta (deletion, cell growth assay) PMID:37787768
- alg9: alg9delta (deletion, cell growth assay) PMID:19672306
- SPOM_SPAC2F3.07C (uncharacterized protein): SPAC2F3.07cdelta (deletion, cell growth assay) PMID:37787768
- pdb1: pdb1delta (deletion, cell growth assay) PMID:37787768

Identifier: FYPO:0001103
Synonyms: resistance to H2O2; resistance to hydrogen peroxide during vegetative growth; resistant to hydrogen peroxide
Parent terms: is a increased resistance to chemical during vegetative growth
